Organism: Homo sapiens
Source: Harmonizome dataset WikiPathways Pathways 2014
Set type: pathway

Genes (50):
AZIN1, BMAL1, BTG1, CBX3, CEBPB, CLDN5, CLOCK, CRY1, CRY2, DAZAP2, DNAJA1, EIF4G2, ERC2, ETV6, G0S2, GFRA1, GSTM3, GSTP1, H2BC15, HERPUD1, HLA-DMA, HSPA8, IDI1, KLF9, MYF6,
NCKAP1, NCOA4, NR1D2, PER1, PER2, PIGF, PPP1R3C, PPP2CB, PSMA4, PURA, QKI, RBPMS, SF3A3, SNORD14C, SNORD14D, STBD1, SUMO1, SUMO3, TAB2, TOB1, TUBB3, UCP3, UGP2, VAPA, ZFR

Gene list: Diurnally Regulated Genes with Circadian Orthologs(Homo sapiens)
Link: http://www.wikipathways.org/instance/WP410_r84683
